metathoracic leg sensillum
Drosophila melanogaster, Alliance of Genome Resources curated wild-type expression

Any sensillum (FBbt:00007152) that is part of some metathoracic leg (FBbt:00004707).

Identifier: FBbt:00004420
Parent terms: is a leg sensillum; is a adult metathoracic sensillum; part of metathoracic leg
Child terms with annotated genes: metathoracic leg taste bristle (2); metathoracic tibial trichoid sensillum (1); metathoracic leg mechanosensory bristle (2); metathoracic tibial sense organ (1)

Genes expressed here (1):
- dsx (doublesex): (adult stage, in situ reporter) PMID:24991959

Further genes annotated to more specific terms (5):
Desi, Ir52a, Ir56d, NaCP60E, Obp57e
